# GGUUGUC

Organism: Mus musculus
Source: miEAA, miRBase Seed family mature

microRNAs (2):
mmu-miR-410-5p, mmu-miR-494-5p
